DNAH14 (Homo sapiens): relations recorded in curated interaction databases

DNAH14 interacts with ANPEP (BioGRID) [PMID 34709727]; APEX1 (BioGRID) [PMID 28986522]; APP (BioGRID) [PMID 21832049]; CAMK2A (BioGRID) [PMID 33961781]; CAMK2D (IntAct/BioGRID) [PMID 28514442, 33961781]; CETN1 (IntAct/BioGRID) [PMID 28514442, 33961781]; CETN2 (IntAct/BioGRID) [PMID 26186194, 28514442, 33961781]; CTLA4 (BioGRID) [PMID 33961781]; CUL3 (BioGRID) [PMID 35563538]; DLK1 (IntAct/BioGRID) [PMID 26186194, 28514442, 33961781]; FBXO7 (BioGRID) [PMID 27503909]; FTL (BioGRID) [PMID 33961781]; GFAP (IntAct/BioGRID) [PMID 28514442]; HNRNPL (BioGRID) [PMID 28611215]; IGSF8 (IntAct/BioGRID) [PMID 26186194, 28514442, 33961781]; IKZF5 (IntAct/BioGRID) [PMID 28514442, 33961781]; IMPDH1 (BioGRID) [PMID 33961781]; KCTD12 (BioGRID) [PMID 33961781]; LHFPL2 (BioGRID) [PMID 33961781]; MICB (BioGRID) [PMID 33961781]; PDIA3 (IntAct/BioGRID) [PMID 30021884]; PIPSL (BioGRID) [PMID 33961781]; RELL2 (IntAct/BioGRID) [PMID 28514442, 33961781]; RNF123 (BioGRID) [PMID 29676528]; SLC31A1 (BioGRID) [PMID 33961781].
DNAH14 interacts with TNFRSF1B (BioGRID) [PMID 33961781]; ZNRD2 (IntAct/BioGRID) [PMID 28514442, 33961781].